# Myeloid cell:Tonsil

Organism: Homo sapiens
Source: Enrichr library CellMarker Augmented 2021
Set type: marker genes of a cell type
Resource: http://biocc.hrbmu.edu.cn/CellMarker/

Genes (9):
- CD14 (CD14 molecule)
- FCGR2C (Fc gamma receptor IIc (gene/pseudogene))
- CR1 (complement C3b/C4b receptor 1 (Knops blood group))
- ITGAD (integrin subunit alpha D)
- FCGR3B (Fc gamma receptor IIIb)
- FCGR3A (Fc gamma receptor IIIa)
- ITGAM (integrin subunit alpha M)
- ITGAL (integrin subunit alpha L)
- ITGAX (integrin subunit alpha X)
